Organism: Homo sapiens
Source: Harmonizome dataset DISEASES Text-mining Gene-Disease Association Evidence Scores
Set type: disease
Association: gene-disease associations from automated text-mining of biomedical literature
Measurement: association by text-mining

Genes (7):
ERCC6 APC MKI67 NF2 MMP2 MMP9 CD34

Gene list: psammomatous meningioma
